hypoglossal nerve disease
Mus musculus, Alliance of Genome Resources disease annotations

A glossopharyngeal nerve disease that is located in the hypoglossal nerve (twelfth cranial nerve).

Identifier: DOID:13814
Synonyms: cranial nerve XII diseases; cranial nerve XII disorders; disorder of 12th nerve; disorder of hypoglossal [12th] nerve; disorder of hypoglossal nerve; disorder of XII nerve
Parent terms: is a glossopharyngeal nerve disease
Evidence codes: IEA electronic annotation

Associated genes (20):
- Acvr1b (activin A receptor, type 1B): marker via orthology, IEA based on Acvr1b (Rno)
- Adamts1 (ADAM metallopeptidase with thrombospondin type 1 motif 1): marker via orthology, IEA based on Adamts1 (Rno)
- Aif1 (allograft inflammatory factor 1): marker via orthology, IEA based on Aif1 (Rno)
- Csnk2b (casein kinase 2, beta polypeptide): marker via orthology, IEA based on Csnk2b (Rno)
- Fgf2 (fibroblast growth factor 2): marker via orthology, IEA based on Fgf2 (Rno)
- Fgfr1 (fibroblast growth factor receptor 1): marker via orthology, IEA based on Fgfr1 (Rno)
- Gfra1 (glial cell line derived neurotrophic factor family receptor alpha 1): marker via orthology, IEA based on Gfra1 (Rno)
- Il1r1 (interleukin 1 receptor, type I): marker via orthology, IEA based on Il1r1 (Rno)
- Mcam (melanoma cell adhesion molecule): marker via orthology, IEA based on Mcam (Rno)
- Mme (membrane metallo endopeptidase): marker via orthology, IEA based on Mme (Rno)
- Prkaca (protein kinase, cAMP dependent, catalytic, alpha): marker via orthology, IEA based on Prkaca (Rno)
- Prkacb (protein kinase, cAMP dependent, catalytic, beta): marker via orthology, IEA based on Prkacb (Rno)
- Ret (ret proto-oncogene): marker via orthology, IEA based on Ret (Rno)
- Smad1 (SMAD family member 1): marker via orthology, IEA based on Smad1 (Rno)
- Smad2 (SMAD family member 2): marker via orthology, IEA based on Smad2 (Rno)
- Smad3 (SMAD family member 3): marker via orthology, IEA based on Smad3 (Rno)
- Smad4 (SMAD family member 4): marker via orthology, IEA based on Smad4 (Rno)
- Smad7 (SMAD family member 7): marker via orthology, IEA based on Smad7 (Rno)
- Smad9 (SMAD family member 9): marker via orthology, IEA based on Smad9 (Rno)
- Txnrd1 (thioredoxin reductase 1): marker via orthology, IEA based on Txnrd1 (Rno)
